Organism: Homo sapiens
Source: GeneSigDB
Tissue: Stem Cell
Study organism: Human
Platform: affy_HG-U95Av2
Source paper: PMID 15246160, table31

Genes (47):
ARL4A, AVP, CAMK1, CD53, CRHBP, DUSP1, DUSP2, FYB1, FYN, GADD45B, GNAZ, GNB5, GNG11, GUCY1B1, ILK, LIMS1, LSP1, MAP3K5, MAPRE2, NAMPT, NMU, NR4A1, NR4A2, NRGN, PAFAH1B1,
PDLIM5, PER1, PRKAR2B, PRKCD, PRKCQ, PTPN12, PTPN6, RAB27B, RAB33A, RCAN1, RGS1, RGS10, RGS2, RIT1, RSU1, RTN1, SH3BP5, SOS1, TYROBP, UQCRFS1, VDR, ZYX

Signature: StemCell_Shim04_50genes
Table 3. Signal transduction-associated genes ?See table 1
